Phenotype: large ERMES foci present in decreased numbers
Species: Schizosaccharomyces pombe
Database: PomBase single-locus phenotype annotations
Description: A cell phenotype observed in the vegetative growth phase of the life cycle in which a cell contains fewer, but larger, ERMES foci than normal. An ERMES focus is a site that contains one or more ERMES complex(es).
Identifier: FYPO:0007713
Synonyms: enlarged ERMES foci present in decreased numbers; large ERMES foci present in decreased numbers during vegetative growth; large ERMES foci present in reduced numbers
Parent terms: is a abnormal subcellular component during vegetative growth

Genes whose perturbation gives this phenotype (1):
- emr1 (ermes regulator Emr1): emr1deltaC (partial_amino_acid_deletion, Not assayed or wild type, microscopy) PMID:33483504; emr1delta (deletion, microscopy) PMID:33483504
